Organism: Bos taurus
Source: Gene Ontology annotations
Aspect: biological process
Evidence codes: IEA electronic annotation

Genes annotated directly (1):
- VCP (valosin containing protein): involved in, IEA

GO term: flavin adenine dinucleotide catabolic process
The chemical reactions and pathways resulting in the breakdown of flavin adenine dinucleotide, which acts as a coenzyme or prosthetic group of various flavoprotein oxidoreductase enzymes.
Identifier: GO:0072389
Synonyms: FAD or FADH2 catabolic process; flavin adenine dinucleotide breakdown; flavin adenine dinucleotide catabolism; flavin adenine dinucleotide degradation
Parent terms: is a nucleotide catabolic process; is a flavin-containing compound catabolic process; is a flavin adenine dinucleotide metabolic process
